Curated Gene Ontology annotations of one organism
Evidence codes: ISS sequence or structural similarity

mitochondrial inner membrane (cellular component, GO:0005743)
- MT-CYB (Cytochrome b): located in, ISS

Organism: Sorex tundrensis
